Relations of Homo sapiens NME2 in MSigDB transcription factor motif sets, through Pathway Commons

NME2 has its expression controlled by ETS1; GABPA; GABPB2.